hsa-miR-4263
Homo sapiens, Harmonizome dataset TargetScan Predicted Conserved microRNA Targets

Link: http://www.targetscan.org/cgi-bin/targetscan/vert_70/targetscan.cgi?mirg=hsa-miR-4263
Set type: microRNA
Association: target gene-microRNA associations predicted using conserved miRNA seed sequences
Measurement: association by computational motif search

Genes (560):
ONECUT1, SMR3B, TMEM67, FBXW7, CXCL11, CPT1A, DGKB, TSPYL4, BRPF1, CNOT4, EFNB1, STAG2, LMBR1, STK32A, BANK1, DIXDC1, ELAVL4, CYTH3, RPGRIP1L, P2RY14, PHF3, EIF4A2, CREBL2, LZIC, ATP10D,
SNTB2, RORA, FAM169A, AGFG1, SLC18A1, LMLN, CAPZB, TNF, C1orf141, NCOA2, UBE2N, YY2, NXPE3, CHD6, IL15, TFB2M, EGR3, FSHB, BICD2, TTI1, KLHL15, TRABD, TMEM255A, GATAD1, FRAS1,
GNS, ZFX, SEPTIN7, TTC39A, PCBD1, ARID1A, LSM5, PAX9, NXPH2, SNRK, CNOT11, RPP30, RBM18, PABIR2, CREB3L2, LEPROT, CRIM1, RBMS3, PLEKHA8, SLC25A24, AFF3, C5, CENPP, FSTL5, FAM107B,
ADO, ATMIN, NOL4L, CEMIP, COCH, FBN1, NRG3, GSAP, CRKL, IFFO2, ZDHHC15, SLC39A10, NEK2, NDFIP2, MYPN, KCTD15, DNALI1, CDYL, RTN3, ANKS1A, KIAA1210, SLC60A1, SLC26A7, UBE2G2, RAB11A,
SLC9C2, KCTD9, ANKRD34C, TSC1, LHFPL3, SGK3, DCAF4, IRS1, ARK2N, TRANK1, MCL1, C8orf44-SGK3, IL17RD, UNC5B, TXLNG, RNF215, CFAP44, SRP72, MRE11, PDIK1L, GRM5, SATB1, ECPAS, RB1, ZCCHC3,
PRUNE2, CLIP4, DOCK1, SLAMF7, JAG1, TNRC6C, ZNF185, CLIC2, BMPR1B, CDK5R1, IFT80, SIX2, GOSR1, PBRM1, CNR1, AMFR, TRAPPC10, SLC38A1, GPR26, ZNF831, APOO, PEX3, PDCD7, GGPS1, NRIP1,
PDE10A, ACOT7, SEL1L, BKGD, PRSS53, GOSR2, DNAJC5, SOCS7, NR3C2, SBK1, NEUROD1, PSMC3IP, ENY2, TSPYL5, ZNF280B, ERO1A, EPHA2, GK5, PHACTR2, UQCC1, HNRNPUL2, EPAS1, DAB2IP, RHO, ULK2,
MAPK1, PRKAA1, KIDINS220, MTMR10, SRGAP1, FBXW2, CBX5, KCNJ6, LRRC57, BICDL1, SINHCAF, CASZ1, C3orf38, CNTNAP2, ZNF469, PGRMC1, IL18BP, PSD3, ZRANB2, FBXO32, GRB10, NBEA, BUD23, HNRNPA3, FAM167A,
LPP, TRIM44, ZNF473, ARL4A, CUX2, EGR2, IL22RA2, SLC39A14, CHRNA7, ZNF25, REPIN1, SPG11, PER2, ANKRD52, DCP2, MRPS7, SREBF1, CGGBP1, ACVR1C, VPS37D, RGS21, PPM1D, PJA2, EFCAB14, GREB1,
GGCX, GSG1L, FAM53C, BAHD1, TOR1AIP2, ZNF275, LIMS1, NR2C2, ZNRF3, BMP6, CUL3, TBC1D15, VPS13C, OGDHL, EML4, SPRY4, AP3S2, SCG3, SKAP2, SLCO3A1, AGPAT3, USH2A, ARK2C, ARPIN-AP3S2, SLC9A8,
LARP4, FZD3, ALDH1A3, PTPN14, TNFRSF11B, MAPKBP1, SASS6, MORC1, ANK3, MICU3, VAPB, AICDA, GRM3, ST8SIA4, CDC73, STXBP4, DHX15, TMF1, ATXN1L, SERBP1, PLEKHA6, IGDCC4, SMPD3, LCOR, HAUS3,
GAREM1, ACVR1B, CRISPLD1, AGAP1, RAVER2, ACVR2B, CPEB3, RASAL2, PATZ1, USP32, ZDHHC9, SP100, MAK16, UBE2J1, E2F4, FAM204A, GJA5, IPMK, NKTR, KIAA1328, SCAI, NFAT5, IGF2BP2, RBFOX1, OTULIN,
RNF7, HNRNPC, TMEM215, ENO1, FAXC, CRACD, PPARA, APPBP2, UBE2QL1, AKAP19, RALGAPA2, PTBP2, SMAP2, FYB2, ZNF148, KIF20B, QKI, UHMK1, VEGFA, PLAGL2, MCC, MED4, FGF2, ARL3, KDM5C,
ABCA5, JADE2, KLF15, EFHD2, SLC36A1, IL10, THSD7A, EVI5, DNAL1, TMEM132B, KBTBD7, TRPS1, TLR6, VAPA, DDHD1, RAPGEF6, USP6, SLC10A4, CCDC148, SIDT2, RAPGEF2, KLF3, PCGF5, PHRF1, TVP23C,
TC2N, PITPNM3, AHI1, SCAF11, LGSN, CACNA1I, RGMB, PPTC7, TENM4, RASSF8, MAPK3, POT1, EYA4, N4BP2, SAMD12, BCAP29, KCTD7, ZNF449, THAP5, RLIM, ERO1B, HEXIM1, ZBTB33, FOXP2, UBE2L3,
PANK3, NCOA7, IPO9, OSBPL9, EBF3, ETNK1, MLF1, SGK1, BHLHE41, NEK8, TMBIM6, CHIC1, NPR3, ZNF629, WWC3, MDC1, HTR7, NECAB1, LDLRAD3, ZFYVE1, SDK2, PITPNA, ADARB1, ZNF566, USP14,
RNF44, JCAD, EFEMP1, GNB1, CELF6, GNB5, CLDN12, TSGA10, MTX3, SPARC, SYNCRIP, NRXN3, NEXMIF, TMEM106B, ERG, CNTN2, MFSD8, RBM14, RAB31, PCYT1A, CLDN8, KCTD10, FBXL20, SGTB, MFAP3L,
HOXB13, SYT14, KCNK15, MICOS10, CACUL1, XIAP, SERTAD2, ZBTB4, NABP2, GRSF1, PRKN, APPL1, CXCL5, CCDC6, ARID2, ZBTB38, AP1S3, ZNF704, LPAR1, SRSF3, TP53INP1, QSER1, CLTC, RNF144A, BTG1,
IFT70A, TRAF3, PAQR3, SLC2A1, MPRIP, SIK3, TM9SF3, SIRPA, DIRAS2, ERMN, TRIQK, CRAMP1, RAB3GAP2, OPALIN, TMEM33, ELAVL2, RASL10B, ZMYM2, PXDN, ZEB1, FLVCR1, MCCC2, PCDH19, ESRRG, ZNF555,
UNC5D, DCX, CC2D1B, SFRP1, UBXN7, CPSF6, GJC1, CLVS1, SPRY3, CDH6, ANTXR2, HTR2C, GPR85, RNF144B, GLCE, C4orf46, AK4, TULP4, AAK1, SESTD1, CLYBL, ZBED4, ZNF445, PCARE, TLL1,
KLF6, BEND4, ATP11A, XYLT1, ADGRG6, MAP3K20, ST8SIA1, SCN3B, APOLD1, ZNF618, KIF3B, XPR1, PTGR3, ONECUT2, GDAP2, CNNM3, NUFIP2, CREBRF, LIMCH1, ENAH, CREBZF, TMED5, SUDS3, FAM199X, LONRF2,
ANKRD50, TRIM2, ZMAT3, C3orf70, SFMBT2, RGS5, SMCR8, ACAP2, IKZF2, MTMR7, TOM1L2, PRKAA2, TANC2, FGF1, EXOC5, PDK3, HELZ, ZC3H6, ANKRD12, AMOT, MBNL3, CHURC1, MBNL1, MLH3, ANTXR1,
ARFGEF2, DCC, MYLK4, U2SURP, SELENOI, C5orf63, TMX1, COX15, NR1D2, SKI
